Organism: Mus musculus
Source: miEAA, miRTarBase mature

microRNAs (13):
- mmu-miR-1187
- mmu-miR-1198-5p
- mmu-miR-297a-5p
- mmu-miR-297b-5p
- mmu-miR-297c-5p
- mmu-miR-466a-5p
- mmu-miR-466d-5p
- mmu-miR-466e-5p
- mmu-miR-466i-5p
- mmu-miR-466k
- mmu-miR-466l-5p
- mmu-miR-466p-5p
- mmu-miR-511-3p

microRNA set: Fblim1
